GO term: dGTPase activity
Species: Danio rerio
Database: Gene Ontology annotations
Description: Catalysis of the reaction: dGTP + H2O = 2'-deoxyguanosine + 2 H+ + triphosphate.
Identifier: GO:0008832
Synonyms: deoxyguanosinetriphosphate triphosphohydrolase activity
Parent terms: is a triphosphoric monoester hydrolase activity
Aspect: molecular function
Evidence codes: IBA biological aspect of ancestor; IEA electronic annotation; ISS sequence or structural similarity

Genes annotated directly (3):
- samhd1a (SAM domain and HD domain 1a): enables, ISS; IBA; IEA
- si:ch73-236c18.8 (si:ch73-236c18.8): enables, IBA
- si:ch73-236c18.9 (si:ch73-236c18.9): enables, IBA
